# PD086273

Organism: Homo sapiens
Source: Probes & Drugs

Targets (9):
- PPASE1: biochemical pActivity 5.37
- MMP14 (matrix metallopeptidase 14): biochemical pActivity 4.4
- FDPS (farnesyl diphosphate synthase): biochemical pActivity 5.07
- MMP8 (matrix metallopeptidase 8): biochemical pActivity 4.28
- UPPS: biochemical pActivity 5.2
- CA2 (carbonic anhydrase 2): biochemical pActivity 5.03
- KNG1 (kininogen 1): biochemical pActivity 5.9
- CA9 (carbonic anhydrase 9): biochemical pActivity 5.12
- CA14 (carbonic anhydrase 14): biochemical pActivity 6.51
